ZNF860
Homo sapiens, miEAA, miRTarBase mature

microRNAs (64):
hsa-miR-4279 hsa-miR-7106-5p hsa-miR-4728-5p hsa-miR-147a hsa-miR-371a-5p hsa-miR-372-5p hsa-miR-7855-5p hsa-miR-6778-3p hsa-miR-616-5p hsa-miR-567 hsa-miR-4465 hsa-miR-371b-5p hsa-miR-149-3p hsa-miR-4487 hsa-miR-6883-5p hsa-miR-490-3p hsa-miR-6779-5p hsa-miR-6799-5p hsa-miR-3689b-3p hsa-miR-3190-3p hsa-miR-6836-3p hsa-miR-636 hsa-miR-6747-3p hsa-miR-1273h-5p hsa-miR-6727-3p
hsa-miR-3613-3p hsa-miR-6780a-5p hsa-miR-6791-3p hsa-miR-373-5p hsa-miR-5010-3p hsa-miR-6851-5p hsa-miR-1915-3p hsa-miR-6818-5p hsa-miR-223-5p hsa-miR-26a-5p hsa-miR-6840-3p hsa-miR-3689d hsa-miR-3689a-3p hsa-miR-297 hsa-miR-382-5p hsa-miR-1976 hsa-miR-558 hsa-miR-6867-5p hsa-miR-6764-5p hsa-miR-4710 hsa-miR-6134 hsa-miR-4726-3p hsa-miR-2113 hsa-miR-3160-3p hsa-miR-1297
hsa-miR-2355-5p hsa-miR-511-3p hsa-miR-26b-5p hsa-miR-8062 hsa-miR-6829-3p hsa-miR-3192-5p hsa-miR-3163 hsa-miR-574-5p hsa-miR-3689c hsa-miR-6785-5p hsa-miR-4722-3p hsa-miR-7851-3p hsa-miR-4328 hsa-miR-30b-3p
